# skin fibroblast cell line

Organism: Homo sapiens
Source: TISSUES (Jensen lab), knowledge channel; confidence from 1 to 5
Aspect: BrendaTissueOBO

Genes annotated directly: confidence 4, UniProtKB-RC (10):
ARID5A, TNFRSF10C, EXOC4, TNFRSF10B, GCLC, TNFRSF10D, SCFD1, MTHFD1, LTBP2, FGFR1

Identifier: BTO:0001619
Parent terms: is a fibroblast cell line
Child terms with annotated genes: foreskin fibroblast cell line (10)
